Organism: Homo sapiens
Source: Alliance of Genome Resources disease annotations
Evidence codes: IAGP association of genotype and phenotype; IEA electronic annotation

Associated genes (1):
- GNA11 (G protein subunit alpha 11): implicated via orthology, IEA based on Gna11 (Mmu) | implicated, IAGP

Disease: autosomal dominant hypocalcemia 2
An autosomal dominant hypocalcemia that has material basis in heterozygous mutation in the G protein subunit alpha 11 gene (GNA11) on chromosome 19p13.
Identifier: DOID:0090108
Synonyms: HYPOC2
Parent terms: is a autosomal dominant hypocalcemia
